Disease: head and neck squamous cell carcinoma
Species: Homo sapiens
Database: GenCC gene-disease validity submissions
Identifier: MONDO:0010150

Genes (1):
- TNFRSF10B (TNF receptor superfamily member 10b): limited (autosomal dominant, Ambry Genetics); limited (unknown, Labcorp Genetics (formerly Invitae)) PMID:9721851; limited (autosomal recessive, PanelApp Australia) PMID:9721851

Shown not to apply (1):
- ING1 (inhibitor of growth family member 1): no known disease relationship (unknown, Ambry Genetics)
